# classic citrullinemia

Organism: Homo sapiens
Source: Rat Genome Database disease ontology annotations
Evidence codes: IAGP association of genotype and phenotype

A citrullinemia that has material basis in homozygous or compound heterozygous mutation in the ASS1 gene, which encodes argininosuccinate synthetase, on chromosome 9q34.

Genes annotated directly (2):
- ASS1 (argininosuccinate synthase 1): IAGP from ClinVar; IAGP from OMIM; IAGP from ClinVar PMID:10987146; 28 more
- APOB (apolipoprotein B): IAGP from ClinVar PMID:11941481

Identifier: DOID:0070340
Synonyms: argininosuccinate synthase deficiency disease; argininosuccinate synthetase deficiencies; Argininosuccinate Synthetase Deficiency; ASS1-RELATED DISORDER; ASS deficiencies; ASS Deficiency
Parent terms: is a citrullinemia
